Disease: tooth and nail syndrome
Species: Xenopus laevis
Database: Alliance of Genome Resources disease annotations
Description: A syndrome that affects the teeth, nails, hair, and/or skin. It is characterized by absence (hypodontia) and/or malformation of certain primary (deciduous) and secondary (permanent) teeth occurring in association with improper development of the nails, particularly the toenails.
Identifier: DOID:6678
Synonyms: dysplasia of nails with hypodontia; ECTD3; ECTODERMAL DYSPLASIA 3, TOOTH/NAIL TYPE; ECTODERMAL DYSPLASIA 3, WITKOP TYPE; hypoplastic enamel-onycholysis-hypohidrosis syndrome; nail dysplasia with hypodontia
Parent terms: is a anodontia; is a syndrome; is a Malformed Nails
Evidence codes: IEA electronic annotation

Associated genes (2):
- msx1.L (msh homeobox 1 L homeolog): implicated via orthology, IEA based on MSX1 (Hsa)
- msx1.S (msh homeobox 1 S homeolog): implicated via orthology, IEA based on MSX1 (Hsa)
